Gene set: Ameloblastoma
Species: Homo sapiens
Database: Enrichr library Jensen DISEASES
Set type: genes associated with a disease
Resource: http://diseases.jensenlab.org/

Genes (23):
HOXC13, ODAM, KRTDAP, KRT14, AMELY, TP53, KRT8, PKD1L2, MMP2, SNORA11, CALB2, TIMP2, KRT13, MMP9, PTCH1, AMBN, AMELX, SNORA47, NBPF15, PPP2R5A, ENAM, SNORA65, KRT19
